# denticle row 4

Organism: Drosophila melanogaster
Source: Alliance of Genome Resources curated wild-type expression

Fourth anterior-most row of denticles in the ventral denticle belt.

Genes expressed here (1):
- shot (short stop): (embryonic stage 15, immunohistochemistry) PMID:20332154

Identifier: FBbt:00005205
Parent terms: is a denticle row
